primary ciliary dyskinesia 14
Homo sapiens, GenCC gene-disease validity submissions

Identifier: MONDO:0013434

Genes (1):
- CCDC39 (coiled-coil domain 39 molecular ruler complex subunit): definitive (autosomal recessive, ClinGen) PMID:21131972 PMID:22693285; strong (autosomal recessive, Labcorp Genetics (formerly Invitae)) PMID:21131972 PMID:22693285; definitive (autosomal recessive, G2P) PMID:21131972
